SRF (part 2 of 2)
Homo sapiens, Harmonizome dataset JASPAR Predicted Transcription Factor Targets

serum response factor (c-fos serum response element-binding transcription factor). This gene encodes a ubiquitous nuclear protein that stimulates both cell proliferation and differentiation. It is a member of the MADS (MCM1, Agamous, Deficiens, and SRF) box superfamily of transcription factors. This protein binds to the serum response element (SRE) in the promoter region of target genes. This protein regulates the activity of many immediate-early genes, for example c-fos, and thereby participates in cell cycle regulation, apoptosis, cell growth, and cell differentiation. This gene is the downstream target of many pathways; for example, the mitogen-activated protein kinase pathway (MAPK) that acts through the ternary complex factors (TCFs). Two transcript variants encoding different isoforms have been found for this gene. [provided by RefSeq, May 2014] (NCBI Entrez Gene Database, 6722)

Link: http://www.ncbi.nlm.nih.gov/gene/6722
Set type: transcription factor
Association: target gene-transcription factor associations predicted using known transcription factor binding site motifs
Measurement: association by computational motif search

Genes, continued:
MMADHC, MMGT1, MMP10, MMP13, MMP14, MMP20, MMP27, MMP3, MMP7, MMP9, MNDA, MNT, MOB1A, MOG, MORC2, MORC4, MORF4L2, MORN4, MORN5, MPDZ, MPHOSPH10, MPND, MPP1, MPP2, MPP4,
MPPE1, MPV17, MPV17L2, MPZL1, MR1, MRAP2, MRE11, MRGPRE, MRGPRF, MRO, MRPL11, MRPL17, MRPL38, MRPL4, MRPL42, MRPL45, MRPS18B, MRPS22, MRPS5, MRPS6, MRTFA, MS4A1, MS4A14, MS4A15, MS4A2,
MS4A3, MS4A4A, MS4A6E, MS4A7, MSANTD2, MSANTD4, MSH4, MSI1, MSL3, MSRB2, MST1R, MSTO1, MSX1, MSX2, MT1B, MT1G, MT1H, MT1X, MT3, MTF2, MTFR1, MTFR2, MTHFD1L, MTHFD2, MTHFD2L,
MTIF3, MTMR4, MTMR6, MTNR1A, MTRFR, MTRNR2L6, MTRNR2L7, MTUS2, MTX3, MUC16, MUCL1, MUM1, MUS81, MUSK, MVB12A, MXD1, MYBPC1, MYDGF, MYF5, MYF6, MYH14, MYH4, MYH9, MYL7, MYL9,
MYO16, MYO1B, MYO1C, MYO1E, MYOC, N4BP2L1, NAAA, NABP2, NACA2, NAIF1, NALCN, NANOS2, NAP1L3, NAPG, NAPSA, NAT1, NAT14, NAXD, NBEAL2, NBPF14, NBR1, NCALD, NCF2, NCF4, NCOA3,
NCOA7, NCOR2, NDST2, NDUFA11, NDUFA2, NDUFA5, NDUFAF2, NDUFAF3, NDUFAF6, NDUFAF8, NDUFB11, NDUFB6, NDUFC1, NEB, NEBL, NECAB2, NEDD4, NEDD4L, NEDD8, NEDD8-MDP1, NEDD9, NEIL1, NEK10, NELL2, NEMP2,
NET1, NETO1, NETO2, NEU1, NEU3, NEURL2, NEUROD2, NF1, NFASC, NFATC3, NFE2L1, NFE2L2, NFIL3, NFRKB, NGDN, NHEJ1, NHERF4, NHLH1, NHLH2, NIBAN3, NID1, NIF3L1, NIFK, NKAIN2, NKD1,
NKIRAS2, NKX2-2, NKX2-3, NKX2-5, NKX3-1, NKX6-3, NLGN1, NLGN4X, NLGN4Y, NLK, NLN, NLRP11, NLRP3, NMB, NMD3, NME6, NNAT, NOAZFP, NODAL, NOM1, NOPCHAP1, NOS1, NOS3, NOSTRIN, NOTCH2,
NOTCH2NLA, NOX5, NPAS2, NPAS4, NPM1, NPM2, NPPA, NPVF, NQO1, NR1H3, NR2C2, NR2F1, NR2F2, NR3C1, NRAP, NRAS, NRCAM, NREP, NRGN, NRIP3, NRP2, NRXN2, NSD1, NSDHL, NSF,
NSG2, NSUN5, NT5C3A, NTAQ1, NTM, NTPCR, NUAK2, NUBPL, NUDT13, NUP155, NUP210L, NUP35, NUP37, NUP43, NUP54, NUP62, NUTM2A, NUTM2F, NUTM2G, NXPE1, NYNRIN, OAT, OBP2A, OBP2B, OBSCN,
OC90, OCLN, OCM, ODAD3, ODF2, OFD1, OGA, OGFOD3, OGG1, OGN, OLFML3, OLIG3, OOSP2, OPCML, OPRD1, OPRM1, OPRPN, OR12D2, OR13A1, OR2C3, OR2H2, OR2L2, OR4F13P, OR51E2, OR52D1,
OR52I2, OR52K1, OR52K2, OR52N4, OR56A1, OR5B2, OR7D4, OR9Q2, ORAI2, ORC1, ORC3, ORC4, ORC5, ORC6, ORMDL2, OSBP, OSBPL9, OSGEPL1, OSM, OSTC, OTP, OTUB1, OTUD7A, OTULIN, OTX2,
OXCT1, P2RY10, P2RY13, P2RY6, P3H4, P4HA1, PAAF1, PABIR2, PABIR3, PABPC3, PACRG, PACSIN1, PADI2, PAEP, PAG1, PAGE4, PAIP2B, PAK3, PAK5, PAK6, PALM2AKAP2, PALMD, PALS1, PAM16, PANK2,
PANX1, PAPPA2, PAPSS2, PAQR7, PARG, PARM1, PARP14, PARP4, PARPBP, PARS2, PASD1, PAX9, PBOV1, PBX1, PCBD1, PCDH10, PCDH11X, PCDH11Y, PCDH20, PCDH7, PCDHA4, PCDHA6, PCDHB10, PCDHB2, PCDHB7,
PCDHGA12, PCED1A, PCNP, PCTP, PCYT1A, PDC, PDCD1LG2, PDCL3, PDE11A, PDE1A, PDE1B, PDE2A, PDE4A, PDE4B, PDE4D, PDE5A, PDE6C, PDE6H, PDE7B, PDHA1, PDHA2, PDHB, PDK3, PDK4, PDLIM4,
PDP1, PDXP, PEF1, PELI3, PEX12, PEX13, PEX16, PEX2, PEX39, PEX7, PFDN6, PFKFB2, PFKFB3, PFKM, PGA3, PGAP3, PGBD4, PGBD5, PGC, PGCKA1, PGLYRP3, PGP, PGPEP1L, PGRMC1, PGRMC2,
PHACTR2, PHEX, PHF20L1, PHF6, PHF8, PHLDB2, PHLPP2, PHTF1, PHTF2, PI16, PI4K2A, PI4KA, PI4KB, PIAS1, PIAS3, PIBF1, PICALM, PIGG, PIK3AP1, PIK3R3, PIN1, PIP4P1, PIP5K1C, PIP5KL1, PIRT,
PITPNM3, PITX2, PKDCC, PKIA, PKNOX2, PKP1, PKP4, PLA2G1B, PLA2G2D, PLA2G2F, PLA2G4D, PLA2G4F, PLA2G5, PLAA, PLAAT2, PLAAT5, PLAC4, PLAC8, PLBD1, PLCB4, PLCG1, PLCH1, PLCXD3, PLD1, PLEC,
PLEK, PLEKHA5, PLEKHA6, PLEKHA8, PLEKHG7, PLG, PLGLB1, PLGLB2, PLGRKT, PLK2, PLLP, PLOD1, PLP2, PLPP1, PLPP2, PLPP3, PLPPR2, PLRG1, PLS1, PLXNA4, PMEL, PMF1, PMF1-BGLAP, PML, PMP22,
PMVK, PNKD, PNKP, PNPO, PODXL2, POFUT1, POFUT4, POGZ, POLB, POLK, POLQ, POLR3B, POLR3K, POMT2, PON1, POP1, POPDC1, POSTN, POTEC, POU3F4, POU4F3, PPAN, PPAN-P2RY11, PPARG, PPARGC1A,
PPEF2, PPIC, PPIH, PPIL1, PPIP5K1, PPM1B, PPM1E, PPME1, PPP1CC, PPP1R13B, PPP1R13L, PPP1R14B, PPP1R17, PPP1R3A, PPP1R3F, PPP2R2A, PPP2R2B, PPP2R5A, PPP2R5D, PPP2R5E, PPP6R3, PPWD1, PRAM1, PRAME, PRAMEF10,
PRAMEF12, PRAP1, PRCC, PRDM1, PRDM10, PRDM2, PRDM5, PRDM9, PRDX3, PRELID1, PRELP, PRG2, PRG4, PRIMPOL, PRKACA, PRKAG2, PRKCQ, PRKCZ, PRKD1, PRKN, PRMT1, PRMT2IP, PRMT8, PRND, PROC,
PRODH, PROM1, PROSER3, PRPF19, PRPF3, PRPF31, PRPF8, PRPS2, PRR11, PRR14, PRR16, PRR27, PRR3, PRR32, PRR5L, PRR7, PRRC2A, PRRG1, PRSS1, PRSS3, PRSS37, PRSS57, PRUNE2, PRXL2B, PSAPL1,
PSCA, PSMA2, PSMA3, PSMB2, PSME3IP1, PSMG1, PSTK, PTCD3, PTCH1, PTCHD3, PTGDR2, PTGER4, PTGFR, PTGR1, PTH, PTN, PTP4A1, PTP4A3, PTPDC1, PTPN14, PTPN20, PTPN3, PTPN4, PTPN5, PTPRF,
PTPRN, PTTG1, PUDP, PUF60, PUM3, PURG, PUS10, PUS3, PXDC1, PXMP2, PZP, QRICH2, R3HCC1L, RAB11A, RAB11FIP1, RAB13, RAB23, RAB27A, RAB2B, RAB30, RAB33A, RAB3A, RAB3B, RAB40A, RAB40B,
RAB40C, RAB4B, RAB5B, RAB6B, RABIF, RAD51C, RAET1G, RAG1, RAI14, RALA, RALB, RALGAPA2, RALY, RALYL, RAP2B, RAPGEF1, RARA, RARB, RARS1, RARS2, RASAL2, RASGRP2, RASL11B, RASSF3, RASSF6,
RAVER1, RB1CC1, RBBP8NL, RBBP9, RBKS, RBL1, RBM14, RBM14-RBM4, RBM18, RBM22, RBM23, RBM48, RBM7, RBM8A, RBMX, RBMXL2, RBP4, RBPJ, RCAN1, RCAN2, RCC1, RCN2, RCOR2, RDH11, RDH8,
RDM1, RDX, REC114, REC8, RECK, RECQL, REG1B, REP15, RER1, RESF1, RET, REXO1L1P, REXO1L2P, REXO4, RFLNB, RFPL3, RFPL4B, RFX4, RGMA, RGMB, RGPD3, RGS1, RGS16, RGS17, RGS3,
RGS4, RGSL1, RHBDF2, RHCG, RHOBTB2, RHOJ, RHOU, RHOXF1, RIDA, RIMS1, RIN3, RINT1, RIPK3, RIPOR2, RIPPLY2, RMC1, RMND1, RMND5A, RNASE12, RNASE4, RNASE6, RNASE9, RND3, RNF10, RNF113B,
RNF14, RNF145, RNF148, RNF168, RNF180, RNF181, RNF186, RNF187, RNF32, RNF39, RNF41, RNF44, RNF5, RNFT2, ROBO1, ROBO4, RORA, RORB, RP1, RPE65, RPGR, RPL10A, RPL10L, RPL18, RPL19,
RPL21, RPL36, RPL38, RPL7A, RPN2, RPP25L, RPP38, RPS12, RPS3A, RPS4Y1, RPS6KA1, RPS6KA2, RPS6KA5, RPS6KC1, RPS7, RRAGA, RRAS, RRBP1, RREB1, RRP8, RRS1, RSPH3, RSRC1, RSU1, RTL10,
RTL3, RTN1, RTN2, RTN3, RTP3, RTP4, RUFY1, RUMY1, RUMY2, RUMY4, RUNDC1, RUNX1T1, RUSC2, RUSF1, RWDD4, RYR3, S100A16, S100A4, S100A5, S100A6, S100A7A, S100A7P3, S100A8, S1PR3, SAMD8,
SAMTOR, SAPCD1, SARNP, SARS1, SAXO6, SBNO2, SBSPON, SCAF1, SCAF11, SCAI, SCAMP4, SCAP, SCCPDH, SCD5, SCG2, SCMH1, SCN1A, SCN2A, SCN2B, SCN4B, SCN7A, SCOC, SCP2D1, SCYL1, SDC2,
SDCBP, SDHAF3, SDHD, SDS, SDSL, SEC11C, SEC14L2, SEC22A, SEC23A, SEC23B, SEC31A, SELENBP1, SELENOP, SEMA3B, SEMA3D, SEMA4D, SEMG1, SERINC1, SERINC4, SERP1, SERPINA12, SERPINA6, SERPINB9, SERPING1, SERPINI2,
SERTAD3, SESN3, SF1, SF3B6, SFR1, SFT2D1, SFTPA1, SFTPA2, SFXN5, SGCB, SGCG, SGK3, SGMS2, SGO2, SGTB, SH3BGRL2, SH3KBP1, SH3PXD2B, SHC1, SHC3, SHCBP1L, SHD, SHISAL2A, SHKBP1, SHOC1,
SHROOM1, SHROOM4, SIAE, SIAH3, SIDT1, SIGIRR, SIGLEC10, SIGMAR1, SIK3, SIM1, SIN3A, SIN3B, SIPA1L2, SIRT1, SIRT7, SIX4, SIX5, SIX6, SKA2, SKAP1, SKIC2, SKIL, SKP2, SLAMF7, SLC12A6,
SLC13A3, SLC16A7, SLC17A4, SLC17A5, SLC1A4, SLC1A6, SLC22A20P, SLC25A15, SLC25A25, SLC25A26, SLC25A27, SLC25A33, SLC25A36, SLC25A4, SLC25A42, SLC25A52, SLC26A2, SLC26A4, SLC27A1, SLC27A4, SLC2A13, SLC2A8, SLC2A9, SLC30A10, SLC30A8,
SLC30A9, SLC33A1, SLC35A1, SLC35A2, SLC35B1, SLC35F1, SLC35G1, SLC37A2, SLC38A10, SLC39A12, SLC44A5, SLC45A3, SLC48A1, SLC4A2, SLC4A3, SLC5A1, SLC5A3, SLC5A6, SLC5A8, SLC61A1, SLC6A1, SLC6A15, SLC6A2, SLC6A5, SLC6A6,
SLC6A9, SLC7A3, SLC7A6OS, SLC7A7, SLC8A3, SLC9A9, SLC9C1, SLC9C2, SLCO1A2, SLCO2B1, SLFN12, SLIRP-OT1, SLITRK4, SMAD1, SMAD2, SMAD3, SMAP1, SMARCA1, SMARCA2, SMC2, SMCHD1, SMIM14, SMOC1, SMPD2, SMR3A,
SMTN, SMTNL1, SMUG1, SMYD3, SNAPC3, SNRNP25, SNRNP40, SNRPB2, SNRPD2, SNRPF, SNTB2, SNTG1, SNU13, SNX16, SNX2, SNX25, SNX7, SOBP, SOCS2, SON, SORBS1, SORBS2, SORT1, SOST, SOSTDC1,
SOX6, SP1, SP140, SP2, SP3, SP7, SPAG11A, SPAG11B, SPAG17, SPAM1, SPANXA1, SPANXA2, SPANXB1, SPANXC, SPANXD, SPANXN4, SPARCL1, SPATA13, SPATA21, SPATA31A1, SPATA31A3, SPATA31A5, SPATA31A6, SPATA31A7, SPATA31D1,
SPATA31D3, SPATA31D4, SPATA31E1, SPATA31G1, SPATA31J1, SPATA4, SPATA6L, SPATA7, SPATC1L, SPDL1, SPDYA, SPEG, SPEM1, SPHKAP, SPI1, SPICE1, SPINK9, SPINT3, SPNS1, SPOPL, SPRING1, SPRN, SPRR2A, SPRR2B, SPRR2G,
SPRY2, SPTLC1, SPTSSA, SQSTM1, SRARP, SRD5A3, SRI, SRP72, SRP9, SRSF10, SRSF6, SRY, SS18L2, SSR4, SST, SSTR4, SSX4, SSX4B, SSX5, ST18, ST20, ST3GAL3, ST6GAL1, ST6GALNAC5, ST7,
STAC2, STARD4, STARD7, STAT5A, STAU1, STEAP3, STEEP1, STIMATE, STIMATE-MUSTN1, STIP1, STK10, STK26, STK32A, STMN4, STOM, STOML1, STOML2, STON1-GTF2A1L, STRA13, STRA6, STRIP1, STRIP2, STUM, STX12, STXBP1,
STXBP5L, SUB1, SUCLA2, SUCLG2, SUDS3, SUFU, SULF1, SULT2A1, SUN5, SUPT20H, SUPT3H, SUSD1, SV2B, SVIL, SVOP, SYCE1, SYCP2L, SYCP3, SYF2, SYK, SYN1, SYNDIG1, SYNGAP1, SYNGR1, SYNJ2,
SYNPO, SYNPO2, SYT12, SYT14, SYT4, SYTL4, TAC3, TADA3, TAF1A, TAF1C, TAF5L, TAF6L, TAGLN, TAL2, TAMALIN, TAMM41, TANK, TAOK2, TAPBP, TARS1, TAS2R31, TAS2R38, TAS2R43, TAS2R50, TBC1D10B,
TBC1D12, TBC1D15, TBC1D19, TBC1D22B, TBC1D31, TBC1D5, TBCEL, TBK1, TBPL1, TBX1, TBX15, TBX22, TBXAS1, TCAF2, TCAIM, TCEAL5, TCEAL9, TCEANC2, TCERG1, TCF12, TCF15, TCF19, TCIM, TCL1B, TCOF1,
TCP10L, TCTN3, TDO2, TDRD10, TDRD3, TDRD9, TDRKH, TEAD4, TECRL, TEDC1, TEF, TEFM, TEKT1, TENT4A, TENT5B, TEPSIN, TES, TESK2, TEX12, TEX13A, TEX261, TEX30, TEX38, TEX47, TFE3,
TFG, TGFBI, TGFBR1, TGIF2LX, TGIF2LY, TGOLN2, THAP9, THBS1, THOC2, THOC5, THSD1, THSD4, THUMPD2, TIAM2, TIGIT, TIMMDC1, TIMP3, TIMP4, TIPIN, TJP2, TKTL1, TLCD4, TLK1, TLL2, TLR10,
TLR7, TLX2, TM4SF20, TM6SF1, TM7SF3, TM9SF1, TM9SF3, TMBIM1, TMC8, TMCC2, TMCO2, TMED5, TMED9, TMEFF1, TMEM100, TMEM115, TMEM117, TMEM140, TMEM14A, TMEM14C, TMEM14EP, TMEM163, TMEM165, TMEM168, TMEM183A,
TMEM183BP, TMEM184C, TMEM186, TMEM216, TMEM217, TMEM222, TMEM225, TMEM231, TMEM232, TMEM234, TMEM236, TMEM256, TMEM35A, TMEM41A, TMEM45B, TMEM53, TMEM59, TMEM72, TMEM86A, TMEM8B, TMEM98, TMIGD1, TMOD3, TMOD4, TMPRSS11BNL,
TMPRSS11F, TMPRSS13, TMX1, TMX2, TMX4, TNF, TNFAIP6, TNFAIP8, TNFRSF10B, TNFRSF11A, TNFRSF1A, TNFSF15, TNIP1, TNIP3, TNPO1, TNRC6B, TNS1, TNS2, TNXB, TOE1, TOGARAM1, TOM1L2, TOMM34, TOMM40, TOMM40L,
TOP2A, TOPAZ1, TOX4, TP53BP2, TP63, TPD52L2, TPH2, TPK1, TPM2, TPM3, TPM4, TPP1, TPP2, TPT1, TRAF5, TRAPPC1, TRAPPC13, TRAPPC3, TRAPPC6A, TRAPPC9, TRDN, TREM1, TREML2, TREML4, TRIM16,
TRIM17, TRIM25, TRIM26, TRIM27, TRIM34, TRIM4, TRIM40, TRIM41, TRIM43, TRIM47, TRIM50, TRIM54, TRIM59, TRIM65, TRIM67, TRIP4, TRIQK, TRMT10A, TRMT10B, TRMT5, TRMT6, TRMU, TRPC7, TRPV2, TSGA13,
TSHB, TSLIG3A, TSLIG3B, TSN, TSPAN19, TSPYL2, TSPYL6, TTC19, TTC38, TTC39A, TTC7A, TTC9C, TTI1, TTLL9, TTN, TUB, TUBA1A, TUBA3D, TUBA3E, TUBB, TUSC3, TWF1, TWIST1, TXK, TXLNB,
TXNDC16, TXNL4B, TYK2, TYW1, TYW1B, TYW2, TYW5, UACA, UAP1, UBA5, UBALD1, UBALD2, UBAP2L, UBE2C, UBE2D2, UBE2E1, UBE2Q2, UBE2S, UBE2V1, UBE2Z, UBL3, UBP1, UBQLN3, UBXN6, UCN,
UFL1, UFSP1, UGP2, UGT1A1, UGT1A10, UGT1A8, UGT1A9, UGT2B11, UGT2B15, UGT2B17, UGT3A1, UHRF1, ULBP2, UNC45B, UPF2, UPK3A, UPP1, UPP2, UQCRC2, URGCP, URGCP-MRPS24, USH1G, USP1, USP10, USP16,
USP18, USP20, USP25, USP32, USP36, USP4, USP6, USP7, USP9Y, UTP20, VAMP3, VAMP5, VAMP7, VAPA, VARS1, VASN, VAT1L, VBP1, VCAM1, VCP, VCX2, VCY, VCY1B, VDAC2, VEGFD,
VEPH1, VEZT, VGLL1, VIL1, VMAC, VNN1, VNN2, VPS37B, VPS39, VPS45, VPS50, VRK1, VRK2, VSIG1, VSIG2, VSIG4, VSX2, WAPL, WASHC1, WASHC2A, WASHC3, WDFY3, WDR31, WDR35, WDR48,
WDR7, WDR75, WFDC12, WFDC2, WFDC6, WFDC9, WFIKKN1, WIPF2, WIZ, WNT10A, WNT2B, WNT4, WNT5B, WNT9B, WSB1, WWP2, WWTR1, XCL2, XCR1, XIRP2, XK, XKR3, XKR6, XPNPEP1, XPO5,
XPO7, XPOT, XPR1, XRCC3, YAE1, YBEY, YBX1, YEATS4, YIF1A, YJU2, YOD1, YPEL3, YPEL4, YRDC, YTHDF3, YWHAB, YWHAZ, ZAP70, ZBED5, ZBED8, ZBTB12, ZBTB14, ZBTB20, ZBTB35, ZBTB5,
ZBTB6, ZBTB7C, ZC3H11A, ZC3H11D, ZC3H3, ZC3H7A, ZC3H7B, ZC3H8, ZC3HAV1, ZDHHC15, ZDHHC5, ZEB2, ZFAND1, ZFAND4, ZFAT, ZFP14, ZFP57, ZFP69B, ZFYVE21, ZFYVE27, ZIK1, ZKSCAN7, ZMAT1, ZMAT3, ZMAT4,
ZMYM6, ZMYND11, ZNF100, ZNF117, ZNF121, ZNF138, ZNF142, ZNF16, ZNF177, ZNF185, ZNF215, ZNF217, ZNF22, ZNF222, ZNF224, ZNF226, ZNF227, ZNF23, ZNF230, ZNF234, ZNF24, ZNF257, ZNF263, ZNF267, ZNF284,
ZNF286A, ZNF286B, ZNF300, ZNF302, ZNF322P1, ZNF345, ZNF354A, ZNF365, ZNF385B, ZNF395, ZNF418, ZNF419, ZNF426, ZNF431, ZNF432, ZNF443, ZNF444, ZNF462, ZNF467, ZNF471, ZNF488, ZNF492, ZNF502, ZNF503, ZNF506,
ZNF507, ZNF510, ZNF536, ZNF540, ZNF547, ZNF548, ZNF552, ZNF555, ZNF556, ZNF559, ZNF559-ZNF177, ZNF561, ZNF562, ZNF571, ZNF574, ZNF579, ZNF581, ZNF582, ZNF584, ZNF589, ZNF595, ZNF596, ZNF597, ZNF598, ZNF621,
ZNF623, ZNF624, ZNF630, ZNF644, ZNF652, ZNF654, ZNF658, ZNF669, ZNF670, ZNF675, ZNF688, ZNF689, ZNF704, ZNF705D, ZNF718, ZNF721, ZNF749, ZNF76, ZNF764, ZNF771, ZNF773, ZNF782, ZNF790, ZNF799, ZNF80,
ZNF805, ZNF823, ZNF84, ZNF841, ZNF85, ZNF862, ZNF93, ZNG1B, ZNRF4, ZPBP2, ZPR1, ZRANB2, ZRANB3, ZSCAN1, ZSCAN21, ZSCAN22, ZSCAN23, ZSCAN31, ZSCAN4, ZSWIM7, ZW10, ZYG11A
